GO term: positive regulation of circadian sleep/wake cycle, non-REM sleep
Species: Homo sapiens
Database: Gene Ontology annotations
Description: Any process that activates or increases the duration or quality of non-rapid eye movement (NREM) sleep.
Identifier: GO:0046010
Synonyms: positive regulation of non-REM sleep; up regulation of circadian sleep/wake cycle, non-REM sleep; up-regulation of circadian sleep/wake cycle, non-REM sleep; upregulation of circadian sleep/wake cycle, non-REM sleep
Parent terms: is a regulation of circadian sleep/wake cycle, non-REM sleep; is a positive regulation of circadian sleep/wake cycle, sleep
Regulates: positively regulates circadian sleep/wake cycle, non-REM sleep
Aspect: biological process
Evidence codes: IDA direct assay; IEA electronic annotation

Genes annotated directly (3):
- GHRHR (growth hormone releasing hormone receptor): involved in, IEA
- GHRL (ghrelin and obestatin prepropeptide): involved in, IDA PMID:18329818
- MTNR1B (melatonin receptor 1B): involved in, IEA
